# abdominal ventral longitudinal muscle

Organism: Drosophila melanogaster
Source: FlyBase phenotype annotations (phenotypic class, or the anatomical structure affected)

Genes whose perturbation gives this phenotype (1):
- Sema1a (Semaphorin 1a): Sema1a<k13702> PMID:9491983
